Organism: Caenorhabditis elegans
Source: WormEnrichr library Anatomic Associations WormBase 2018
Set type: genes associated with an anatomical structure

Genes (25):
- ten-1 (EGF-like domain-containing protein;Teneurin-1;Tox-GHH domain-containing protein)
- nas-37 (Zinc metalloproteinase nas-37)
- qua-1 (Protein qua-1)
- let-23 (Receptor tyrosine-protein kinase let-23;receptor protein-tyrosine kinase)
- grd-6 (Ground-like domain-containing protein)
- grd-2 (Ground-like domain-containing protein)
- sid-2 (Systemic RNA interference defective protein 2)
- wrt-10 (WaRThog (hedgehog-like family))
- cki-1 (Cyclin-dependent kinase inhibitor 1)
- C06G1.1 (Lipid-binding serum glycoprotein C-terminal domain-containing protein)
- nhr-58 (Nuclear receptor domain-containing protein)
- phy-4 (Fe2OG dioxygenase domain-containing protein)
- cgt-1 (Ceramide glucosyltransferase 1)
- lin-12 (lin-12/Notch intracellular domain)
- dpy-31 (Zinc metalloproteinase dpy-31)
- gck-3 (Germinal center kinase 3)
- grl-19 (Ground-like domain-containing protein)
- F44A2.3 (Lipid-binding serum glycoprotein C-terminal domain-containing protein)
- ptc-3 (Protein patched homolog 3)
- daf-6 (SSD domain-containing protein)
- lpr-1 (Lipocalin domain-containing protein;Lipocln_cytosolic_FA-bd_dom domain-containing protein)
- lin-48 (Transcription factor ovo-like homolog lin-48)
- spsb-1 (B30.2/SPRY domain-containing protein;SPRY domain-containing SOCS box protein 1;SPRY domain-containing SOCS box protein 4)
- bli-5 (Kunitz-type protein bli-5)
- myrf-1 (Myelin regulatory factor homolog 1, N-terminal)

Set: excretory duct(WBbt:0005777)
